immunodeficiency 123
Xenopus laevis, Alliance of Genome Resources disease annotations

A T cell deficiency that is characterized by the onset of HPV-related common cutaneous warts in the first decade of life and that has material basis in homozygous mutation in the CD28 gene on chromosome 2q33.

Identifier: DOID:0061089
Synonyms: IMD123; immunodeficiency 123 with HPV-related verrucosis
Parent terms: is a autosomal recessive disease; is a T cell deficiency
Evidence codes: IEA electronic annotation

Associated genes (2):
- cd28.L (CD28 molecule L homeolog): implicated via orthology, IEA based on CD28 (Hsa)
- cd28.S (CD28 molecule S homeolog): implicated via orthology, IEA based on CD28 (Hsa)
